Organism: Saccharomyces cerevisiae S288C
Source: Saccharomyces Genome Database phenotype annotations

Genes whose perturbation gives this phenotype (28):
- MCM4 (MCM DNA helicase complex subunit MCM4): null, heterozygous diploid, competitive growth, increased resistance to the IC50 concentration of 2,4,6-trichlorophenol relative to wt PMID:36087727
- RPA135 (DNA-directed RNA polymerase I core subunit RPA135): null, heterozygous diploid, competitive growth, increased resistance to the IC50 concentration of 2,4,6-trichlorophenol relative to wt PMID:36087727
- CDC34 (SCF E2 ubiquitin-protein ligase catalytic subunit CDC34): null, heterozygous diploid, competitive growth, increased resistance to the IC50 concentration of 2,4,6-trichlorophenol relative to wt PMID:36087727
- NOC2 (mRNA-binding ribosome synthesis protein NOC2): null, heterozygous diploid, competitive growth, increased resistance to the IC50 concentration of 2,4,6-trichlorophenol relative to wt PMID:36087727
- SEC7 (Arf family guanine nucleotide exchange factor SEC7): null, heterozygous diploid, competitive growth, increased resistance to the IC50 concentration of 2,4,6-trichlorophenol relative to wt PMID:36087727
- YGL069C: null, heterozygous diploid, competitive growth, increased resistance to the IC50 concentration of 2,4,6-trichlorophenol relative to wt PMID:36087727
- TAF9 (chromatin modification protein): null, heterozygous diploid, competitive growth, increased resistance to the IC50 concentration of 2,4,6-trichlorophenol relative to wt PMID:36087727
- CDC25 (Ras family guanine nucleotide exchange factor CDC25): null, heterozygous diploid, competitive growth, increased resistance to the IC50 concentration of 2,4,6-trichlorophenol relative to wt PMID:36087727
- SPC29 (Spc29p): null, heterozygous diploid, competitive growth, increased resistance to the IC20 concentration of 2,4,6-trichlorophenol relative to wt PMID:36087727
- BCP1 (protein-transporting protein BCP1): null, heterozygous diploid, competitive growth, increased resistance to the IC20 concentration of 2,4,6-trichlorophenol relative to wt PMID:36087727
- ARP4 (Arp4p): null, heterozygous diploid, competitive growth, increased resistance to the IC50 concentration of 2,4,6-trichlorophenol relative to wt PMID:36087727
- PIS1 (CDP-diacylglycerol--inositol 3-phosphatidyltransferase): null, heterozygous diploid, competitive growth, increased resistance to the IC50 concentration of 2,4,6-trichlorophenol relative to wt PMID:36087727
- UTR5 (Utr5p): null, heterozygous diploid, competitive growth, increased resistance to the IC50 concentration of 2,4,6-trichlorophenol relative to wt PMID:36087727
- HRR25 (serine/threonine protein kinase HRR25): null, heterozygous diploid, competitive growth, increased resistance to the IC50 concentration of 2,4,6-trichlorophenol relative to wt PMID:36087727
- ERG10 (acetyl-CoA C-acetyltransferase): null, heterozygous diploid, competitive growth, increased resistance to the IC50 concentration of 2,4,6-trichlorophenol relative to wt PMID:36087727
- AUR1 (inositol phosphorylceramide synthase): null, heterozygous diploid, competitive growth, increased resistance to the IC50 concentration of 2,4,6-trichlorophenol relative to wt PMID:36087727
- MOB2 (Mob2p): null, heterozygous diploid, competitive growth, increased resistance to the IC20 concentration of 2,4,6-trichlorophenol relative to wt PMID:36087727
- ARP9 (Arp9p): null, heterozygous diploid, competitive growth, increased resistance to the IC50 concentration of 2,4,6-trichlorophenol relative to wt PMID:36087727
- KRE5 (Kre5p): null, heterozygous diploid, competitive growth, increased resistance to the IC50 concentration of 2,4,6-trichlorophenol relative to wt PMID:36087727
- NCB2 (negative cofactor 2 transcription regulator complex subunit NCB2): null, heterozygous diploid, competitive growth, increased resistance to the IC50 concentration of 2,4,6-trichlorophenol relative to wt PMID:36087727
- POL3 (DNA-directed DNA polymerase delta POL3): null, heterozygous diploid, competitive growth, increased resistance to the IC50 concentration of 2,4,6-trichlorophenol relative to wt PMID:36087727
- CDC5 (polo kinase CDC5): null, heterozygous diploid, competitive growth, increased resistance to the IC50 concentration of 2,4,6-trichlorophenol relative to wt PMID:36087727
- TRE2 (putative zinc metalloprotease): null, heterozygous diploid, competitive growth, increased resistance to the IC50 concentration of 2,4,6-trichlorophenol relative to wt PMID:36087727
- ARP7 (Arp7p): null, heterozygous diploid, competitive growth, increased resistance to the IC50 concentration of 2,4,6-trichlorophenol relative to wt PMID:36087727
- CDC45 (DNA replication initiation factor CDC45): null, heterozygous diploid, competitive growth, increased resistance to the IC50 concentration of 2,4,6-trichlorophenol relative to wt PMID:36087727
- APC5 (anaphase promoting complex subunit 5): null, heterozygous diploid, competitive growth, increased resistance to the IC50 concentration of 2,4,6-trichlorophenol relative to wt PMID:36087727
- TUB1 (alpha-tubulin TUB1): null, heterozygous diploid, competitive growth, increased resistance to the IC50 concentration of 2,4,6-trichlorophenol relative to wt PMID:36087727
- MCM2 (MCM DNA helicase complex subunit MCM2): null, heterozygous diploid, competitive growth, increased resistance to the IC50 concentration of 2,4,6-trichlorophenol relative to wt PMID:36087727

Phenotype: resistance to chemicals: increased (2,4,6-trichlorophenol)
Parent terms: is a resistance to chemicals: increased
